karpas707 (part 1 of 2)
Homo sapiens, Harmonizome dataset HPA Cell Line Gene Expression Profiles

cell line derived from haematopoietic_and_lymphoid_tissue (Human Protein Atlas)

Set type: cell line
Association: gene-cell line associations by differential expression of gene across cell lines
Measurement: gene expression by RNA-seq

High expression (1274):
PRIM2, OGT, ENTPD1, SLC25A53, ANKRD39, ANKRD23, IFI27L1, FAM234A, PPCDC, PBXIP1, WDFY3, SNX27, ZNF460, C4B, C4A, AGA, PTEN, FAM227A, PCDH12, SPCS3, NECAP2, HSPA13, FZR1, HSPA6, ZFAT,
FBXL14, ATXN7, BACH1, DCTD, ING2, ANKRD12, DGKE, IRF2, MUS81, ZNF484, CHSY1, CTBS, RNF19A, CASP3, OXR1, CENPU, ARSA, SLC35F6, C21orf91, ATG4A, CYP21A2, C2orf42, REEP4, XPOT, GRK6,
C2, AMIGO3, FAM47E-STBD1, RUBCN, SPTY2D1, ARHGEF12, PER1, USP25, MAGI2, CYP2R1, ANKRD20A4P, GPR63, PAOX, CPEB3, DNAJB1, OAZ1, HLCS, PRIMPOL, ETFDH, OTUB2, FOXO3, SAP30, SAMD9L, C1orf21, INSIG1,
SLC9A9, DPYSL2, TMEM109, HNRNPUL2-BSCL2, JMY, POU6F1, LILRB5, GPR108, GTPBP2, MYDGF, TSC22D3, PRDM1, IFNAR1, GGH, RAB33B, MYO5A, SMCO4, APOBEC3D, SMOX, NR1D1, RFFL, RNF19B, ANKRD20A3P, INPP4A, VARS1,
BARD1, CCPG1, SIRT2, NFKB2, LDLR, ERN1, PHYKPL, TCN2, BACC1, SEMA4A, NMRK1, ANKRD20A2P, STK17A, CARINH, DNAAF1, PIP5KL1, CFAP70, ZNF841, ABHD12, CSNK1G2, TBC1D17, TYMP, MINPP1, LONRF1, SPRYD4,
PLOD3, NCAPH2, FAS, NDE1, SPDYE2, MCF2L2, GUSB, RASGRF1, HEATR5B, INSR, CCNE2, CASP6, FBXO48, STAT4, ZDHHC2, ZNF700, PAN2, LILRB4, SUB1, PCBP2, HOMER2, ITGB7, IL2RG, SPDYE2B, ZNF559,
CBLN3, KLHL28, HCG27, LRIF1, BTN2A2, APOL2, CTSO, C4orf46, IL4I1, NEK1, PRR34, ANKRD20A1, ORMDL3, SRPRA, FSTL5, HNRNPLL, COBLL1, TMBIM6, SNX16, ATP6V0A1, MSMO1, EHD1, ANKRD28, SPC24, DENND1B,
CCDC159, ESPL1, UBALD2, TRIM52, MYBPC2, SH3BP2, ABCD2, DESI1, CLEC7A, LTBP4, NEMP1, IZUMO4, APBA3, RNF187, CCDC163, C4orf33, EIF1, KMT2E, CCDC88A, NEIL3, YIF1B, ADAM22, SKA1, MX1, VOPP1,
TANK, IFI27L2, CEP120, SLC25A45, ARFGAP3, TMEM175, NFIL3, ASPHD2, ZFAND1, SYCP3, CHIC1, TRAPPC11, GAS2, ARF6, CD58, ICAM1, PLEKHO2, TIFA, JAZF1, ANKDD1A, USP48, RORA, NDUFV2, GPRIN3, TRAM1,
CTH, PPM1K, ARHGAP21, MTRR, ZFP36, GHRL, TRRAP, TMT1A, APOL3, SPON2, HPSE, MAGT1, ANKRD13C-DT, APOBEC3B, DUSP5, CCDC102B, AHCYL2, MAF, CARS1, SOS2, DBF4, GPBP1, ARIH2OS, CFAP47, ALPK1,
PLGRKT, RAB28, SIK1, TRIM69, GPATCH11, PIM3, SLC25A20, DMGDH, NXPE3, GPR132, TP53INP1, IFNAR2, STAT2, GNG3, FRG1, EYS, CARF, UMAD1, RABAC1, ZC2HC1A, TECR, AP3D1, SPDYE1, PHKG1, CEP44,
SLC39A8, EXOC8, FLT3LG, SF3B2, RNASEH2C, CIMAP1B, MEI1, PCYOX1L, PPP1R15B, EML5, HELB, FBXO16, IL10RB, IRF9, ACHE, TBL1XR1, SEC61B, SPATA24, TENT5C, ZC3H6, QSOX2, BSCL2, OGA, SLC4A10, ANKH,
SFT2D3, REPS2, SETBP1, SYNE3, CHD2, APOBEC3F, IL6ST, TPCN2, DNAJB9, SMARCA2, RBM15, SH3BGRL, MON2, IGFLR1, SNX18, FKBP11, OSTF1, BCLAF3, FAM199X, NLRP1, ICAM3, DIPK2A, SCLT1, GPRC5D, POC5,
CASP8, ZNF280D, SPTBN4, INHBC, SP140, GABRR2, SCPEP1, ZNF136, MARS1, ZBTB25, CDK19, CRY2, SMC4, CCDC9, MICB, NCAPG, BCHE, LSS, LY6G5C, TAF1, ANKRD27, PHF7, PIP4P2, MRPL54, ARID5A,
TMEM205, SUN2, ARID3C, CSGALNACT2, WHRN, BAZ2A, SLC5A11, TAS1R3, EPM2AIP1, CCR1, CXCL17, TEX14, MTHFD2, CD28, RAPGEF4, CDCA5, TMEM39A, CDKN1B, SLFN12L, SLC25A21, CSAD, OXCT2, PAFAH1B1, PDIA6, ATF5,
ZNF367, ANKRD24, THEMIS2, NUDT2, TMPRSS9, NR3C2, FBXO8, HMGCS1, TAPBPL, TMX4, SEC63, MARK3, TMEM140, KLHL2, MANF, JSRP1, ARMCX3, SH2D1A, ZMAT1, PMVK, ARL5A, TNFAIP3, CLK1, INHBE, SELENOS,
KDM2A, ZBTB44, RPRD2, DERL3, ZNF267, LDLRAP1, GPR61, RAD21, CEP128, PIP4P1, TAPBP, RNF167, ANKRD36, RINL, TMEM268, RALGDS, ZCCHC18, ANG, BHLHE40, DNAJB11, SELENOK, TLE3, KIF4B, HSPA1B, ESYT1,
CALN1, ARHGAP26, PLA2G4C, EEF1AKMT3, ATP8B3, CARNS1, LCORL, KLHDC7B, NAMPTP1, DPY19L1, POLR2J3, DCAF8, RICTOR, CLIC2, HINT1, OXNAD1, KLLN, ZNF217, CYP20A1, CYP51A1, MAN2A1, CYP27B1, SLC44A1, ELOVL6, PITPNC1,
SRD5A3, SP1, RORC, POT1, CCNL1, ANKRD36C, SYNGR2, BUB1, GADD45B, DDX17, FDPS, STIMATE-MUSTN1, RNF122, STAG1, SLC25A40, USP16, TRIM25, B2M, MIR1199, RRM2, ADM2, NR3C1, NABP1, DNAJC1, H2BC14,
TCEA1, ITFG2, SIL1, SCNN1D, CREG1, CCR2, STX11, COX17, DEPP1, RABGAP1L, UBE2J1, LIMD1, CNDP2, ARHGAP11B, SLC1A5, DLEU2L, PHF21A, C4orf36, PLPP5, ARPC5L, RAD51D, APOBEC3A, ABCB10, KDM7A, TTC34,
PIGK, STARD6, SPIB, RIC1, PLSCR1, MAP2K2, SH2D2A, SUZ12, SGO1, KIAA1328, GPR55, IRF4, LONP1, MOB3A, PRMT9, H2BC21, LY96, EMC7, RTN4RL2, CDK2AP2, CHKB-CPT1B, MIS12, SPDYE3, IFI35, DNAJC4,
NUGGC, CYP4F12, USP38, SARAF, MYLK2, PIP4K2A, TMEM147, MSH5, RCC2, TPD52, CBLB, EML2-AS1, PCMTD1, PLCL1, ARHGAP33, MBLAC1, PIGY, CTDSP2, MTDH, DYRK1A, NRIP2, RGS1, MAP3K2, NBEA, GOLIM4,
PAQR4, TYK2, IFI27, NOTCH2NLA, PQBP1, MBD1, MED26, KRTCAP2, PPP3CC, RGS2, ST7, SGK1, CCDC144NL, TMEM259, CATSPERH, EEIG2, DDX6, FZD3, CORO7, RGS9, CFAP97, IFIH1, TRPM8, SEC11C, PEAK3,
POPDC2, SEL1L, BMP2K, CDK1, ZGRF1, AP1S2, MICAL1, BRD10, TRAF3, FAM133A, SLC2A11, RRAGD, SULT1A3, PARM1, PABIR1, CD72, CLEC2D, SIRT6, JAK3, TMEM184C, STX5, TPST2, DAND5, ALDH1L1, SPCS2,
YEATS4, MKNK2, C21orf58, PPP1R3E, RAF1, GGT1, VPS13B, DBP, ZBTB38, NR1D2, SEC61G, CILK1, IL21R, SEC61A1, MAN1A1, LYSMD3, COL24A1, HYCC2, RNF115, RHEB, RAPGEF1, AKAP3, IRF1, HINT2, LRRK1,
HASPIN, NUSAP1, CACNA1A, SEC14L1, TNFRSF14, ITGAL, LMAN2, LTB4R, FAM171B, FOSB, HECA, ZSWIM6, TMCC3, SULT1A4, PDE7A, TINF2, CDC25B, MALT1, POU2AF1, ERC2, PRDX4, OS9, LSP1, DRC5, GYG1,
PTH1R, PRIM1, GALM, UFL1, MIA2, CBX7, TG, AAAS, REC8, KLHL15, CTAGE1, DDX11, ATF3, ASB2, HMCES, HSPA1A, ZBTB21, DUSP22, GLCCI1, WHAMM, NIPAL2, TBCEL, GRPEL2, NDUFS7, GTPBP1,
PCK2, LAMP5, LAIR1, CSRNP1, QPCTL, VWA7, SNX25, IGF1, TMEM255A, FXYD5, CX3CR1, LY75, SYT11, SLCO4C1, C17orf67, APOL6, H4C2, FDX1, NXT2, EIF4E3, CYB5R3, TBK1, PIM2, CDK14, FOXN3,
MAP3K5, TTLL3, TPO, LIN54, ADGRE1, TIRAP, CFLAR, RHEBL1, LRRC70, TMC8, KIF4A, FAM107B, AGO2, GTSE1, TOR3A, MZB1, TXNDC16, NEMP2, LRRTM4, ST7-OT4, SMIM29, SELENOT, ZC3H11A, TANC1, GLS,
AGMO, TMBIM4, HIGD2A, PTPN18, APOBEC3C, FNDC9, TACC1, ATP13A4, STIM1, H2BC11, HMGB2, TSEN15, LURAP1L, INSL3, MAPKAPK2, MAGEC1, CD226, BRAF, UFSP2, YIPF6, AGO3, TSPEAR-AS2, DNAJB13, BRWD3, ATAD3C,
NFKBIE, NAMPT, RASSF5, FAM174C, NEB, PATL2, COX7A2L, CEND1, WDR62, RUNX2, HAUS3, BMP6, RAB33A, E2F2, PANK4, LENG9, MAP4K1, SETD7, RUNX3, ING3, KAT2B, SSR4, P2RX7, TXNDC11, NDST2,
ANAPC16, STK32A, RO60, TTC21A, ATP11B, MDM4, LIN52, RASAL3, CCND2, LTA, SPINK5, ATXN2L, DLGAP1, SHC1, ACAP1, HSD17B14, JADE1, BCL2, MIB1, FAM27E3, CCR10, JAK2, TXNDC5, SESN2, BEST1,
ATP6V1G2, H2AC18, BHLHA15, APOL1, ARHGAP10, PDE1A, CDR2, FAM241A, MANEA, CEP57L1, SP2, OPTN, CNNM3, DCAF16, TRIM74, FOXM1, GPT, CIART, SELPLG, CDKN2D, FAM89B, BCL3, NTN5, EPC1, USP13,
THAP6, AFF1, TMEM60, GNPTG, PABIR3, SERPINI1, DELE1, RAB4B, MBD2, KCNN3, DPF3, SLC10A7, ZRSR2P1, SLC38A5, NUCB1, EML2, ADPRH, CLPTM1, SMIM19, HGF, KIF11, TMEM192, GPATCH2L, MCM3, H2AC19,
COL4A4, SWT1, MAPK11, MST1, PLEKHG1, RPL36, WNK1, SLA, ARHGAP45, DONSON, COL4A3, BCAN, LGMN, SMAD7, BEX5, WDR7, H3C4, LY75-CD302, CALHM6, ARPP19, WIPF1, MASTL, CALCOCO1, LNPEP, HNRNPH2,
FHIP2A, BMAL1, FGD3, PPIB, NAGA, SIAH2, SPCS1, OTULIN, HMGN5, PPP1R15A, CYP4V2, FAM27C, MACROD2, HPCAL4, FLACC1, INTS10, PFKFB1, EZH1, CIC, UFD1, CREBRF, PTGR3, RASGEF1B, PIF1, ATP7A,
ERLEC1, PKD2L2, ATOX1, DGLUCY, CT45A3, MAP2K7, EXOC3L4, DOCK4, TIGD4, ZC3H12B, TMED5, FMNL1, MBD6, CREBBP, ZFAND4, C6orf89, SH2B2, SCFD1, NRDE2, APOBEC3G, C19orf38, RNASE4, TLL1, PRDX5, LMAN1,
NIBAN1, TRIM50, MLLT3, CLN6, POLR2J2, SDF2L1, CD38, KEAP1, LPIN1, XKR9, AMMECR1, OCLM, HSD11B1, SLC67A1, C9orf72, TTLL7, EPCIP-AS1, TTLL13, RPS4X, PLEKHM2, SPPL2A, CYTIP, KIAA1217, CDKN2AIP, ALG13,
ATP9B, ESR2, DCC, HELQ, P2RY4, SPIN4, HLA-E, SCN3A, PNPLA8, SSR3, XAF1, CENPI, RAMP2, BICD1, GPR157, GGT2P, PRDM5, CCDC61, ZMIZ2, FBRS, CARMIL3, SSX4B, RASA4, PAPSS2, PLEKHH3,
SENP7, CEP68, SREBF2, CYB5D2, TMEM267, PTP4A3, PI4K2B, PDZD11, CCDC88C, IL10RA, PLXNC1, ALDH1L2, EDEM1, TLR4, LENG8, PRDM2, ISG20, EPOR, IRF2BPL, SERP1, PDK3, PHF20L1, FGL2, HCK, INPP5K,
RBM12B-AS1, CLPTM1L, RAB27A, PITPNB, BCORL1, CD180, SLC1A4, FAM153B, CPSF6, SREBF1, CLDND1, ELMOD2, TBC1D20, DCST2, AKNA, MEX3C, CEP97, SCIN, CYTH1, SLC15A4, TXNDC15, MYBL2, PDE4C, KLF6, EPSTI1,
STK17B, SRGAP2, GBF1, TRIM55, KLF11, LPXN, LINC01588, RCOR3, ASF1A, ATP6V1E2, PIK3IP1, DDHD1, SUMO4, H1-2, AZGP1, DAZAP2, PAPSS1, ALDH16A1, SRPRB, SLC71A1, LRRC19, CRLF3, GCSAM, ACTL8, SRPK2,
ERO1B, DNAH17, FAM209A, TMEM131, JCHAIN, CTIF, H4C16, POMK, H2AC14, ADORA3, TMEM230, FYTTD1, ACTMAP, SSX1, OTUD1, RAB3D, NECTIN1, MMS22L, CNNM4, KANK1, IL32, DNASE2, CTSW, KAT5, PHTF2,
CPQ, SLC30A7, FAM27B, FIRRM, MUC13, P2RX5-TAX1BP3, TMA16, CPT1B, DOCK10, ALG10, APOBEC3H, COL9A2, SRCIN1, RGS6, TNFAIP8, CENPA, SOCS3, MED16, MINDY1, HIPK3, ZNF780B, CD47, ACYP1, ADORA2A, IL12RB1,
TTC39B, MAP3K12, RAB5B, HIRIP3, PHF19, CLCN3, PDIA5, CNOT9, BCL2L11, GZF1, ATE1, TLNRD1, PRMT2IP, TAP1, SPOPL, PPAN-P2RY11, FERMT2, CALCRL, SLC33A1, MAGEH1, RAP1B, RAB24, ANAPC10, STAT1, NCAN,
CSNK1E, EXOC5, SGSH, GLRA3, SIAE, MCL1, TSPAN4, FCMR, CRELD2, ARID4B, MAP3K10, SENP5, ARMC12, GLA, PREPL, CNTD1, LILRA6, TSSK3, CFB, ZNF706, EPC2, TMPRSS15, GALNT8, WASH4P, STING1,
CT45A1, HSD17B12, BLOC1S3, XRN1, IFITM1, CA13, XAB2, DENND3, TMEM63C, APBB3, SMIM8, LRRC63, TMEM64, RSRP1, CHST15, CASP16P, ZBTB43, MSR1, VEGFA, ARL6IP6, SVIP, TRAF1, RASSF4, RAB39B, MVB12A,
WDR76, EMC3, FAM133B, GUCY1A1, SLC6A9, BCOR, SYNGR4, RHNO1, GGTLC2, NAPB, EFCAB13, SLC35A4, RNF135, HSD17B6, HLA-DQA1, ST8SIA4, ZNF432, MMRN2, TMSB15B, TIMP4, MARCHF9, ATOSA, PHF8, ZNF678, C20orf202,
MAGEB2, MIOX, TFE3, EIF4EBP1, LSMEM1, MCTP1, CDS2, TJAP1, EP300, BTG3, KBTBD8, LCT, IDI1, FLRT1, SLC39A3, FSIP2, FDFT1, AGFG1, TLCD5, MBD5, THAP5, ASF1B, MOSMO, TRAF3IP3, POTEG,
UBXN4, TAF1L, CCT6B, NAPG, TSLIG3C, TAF9B, USP7, GDF11, CDCA2, KLF10, SLC26A5, VPS26C, RNF14, TET2, HEXB, WNT5B, PRKRIP1, H4C8, FANCG, RASA4B, GTF2A1, CALHM2, JAKMIP3, TMEM42, KCNE2,
NACA, TRIB1, LRRC3, TOLLIP, CYP4B1, ABCA1, PET100, DAD1, BST2, NPC2, ODAPH, CEBPG, ADA2, TTC32, ELL2, CNOT6L, H2BC7, HMSD, CTHRC1, ELL, PHC3, OGN, VRK3, ATG2B

Low expression (1992):
NICN1, ZNF304, GPATCH2, WNT3, BOK, TRNP1, BIVM-ERCC5, ACTR3B, GPC2, CTSV, DLX1, ZNF516, ALDH5A1, ZNF275, HK2, ZNF846, PTGR1, MRI1, AEBP2, FOXRED2, RIC8B, ZFP14, PROSER2, SLC29A4, SLC29A2,
ZNF875, TMED3, SIGIRR, NAXD, ZNF547, ZNF549, ZNF548, MFHAS1, NAA25, TBC1D19, TCTN2, SYPL1, LRRC42, TASP1, RREB1, CDCA7L, DEK, CMTM3, UNC119B, MTHFSD, EXOC6B, CD83, TEX30, MEST, IL17D,
SPIN1, IGF2BP1, IGF2BP2, XPO6, ACADS, FAM81A, ZNF566, DGKQ, ZNF160, ZNF266, PRR22, LPGAT1, PRDM11, ZNF154, ZNF155, SPEG, RNF6, TMEM123, BIRC2, RPGR, ZNF354B, RAB20, TMEM217, ZNF613, ZNF616,
ZNF551, ZNF799, GPLD1, ZNF181, ZNF230, KCNMB4, DOCK6, ZNF106, DCUN1D5, ZBTB40, IQCC, SOX13, TTC39A, ZNF468, SYDE2, AKR1C2, PRMT7, METRNL, DUS3L, FNBP1, PCLO, DNAJC3, LYSMD2, ULBP1, TMEM231,
TMEM17, CDK8, ZNF571, B4GALT6, PLEKHA5, ZNF777, ZNF28, DNMBP, NUB1, CP, ARHGAP17, CCDC102A, ZNF680, ZNF358, SRGAP1, ZNF443, ZNF227, PTPDC1, TGIF1, ZNF77, CCDC71, GPR137B, PARS2, HIF1A, TSC22D1,
CCNJ, E2F4, NEDD4, NIP7, USP11, KCNMB3, ZNF281, HEATR3, HSBP1, CPNE2, SCCPDH, IFT38, UTP4, TBKBP1, CHFR, ACACB, GCSH, FARS2, AHI1, ZNF235, SDHC, EXTL2, TBC1D22B, TMEM33, DNAJC28,
ZYG11B, DNAJA2, DROSHA, GRK3, ARG2, TMED6, FAM168B, RILPL1, DBR1, TFDP2, ZDHHC7, COG8, C7orf25, NUP93, TXNDC17, GNA11, EIF4E2, VGLL4, FBRSL1, BBS2, OGFOD1, ZBTB45, KARS1, SERPINB6, ZNF319,
ANAPC7, FARSA, ZNF695, ADCY9, MEX3B, MPHOSPH6, GOLGA8IP, CIAPIN1, NACC1, DYNC2H1, SNRNP35, MNS1, CFAP126, BCL7A, PGBD3, LRRC47, KIAA0753, TTC39C, CUL4A, STK39, TRMT1, HDIP1, HACD3, FBXO25, THAP4,
SMARCE1, GPS2, PRORP, TBC1D13, TLCD1, PEX5, C14orf39, RANBP10, NCR3LG1, DYNC1I2, TMEM14B, PSKH1, BRMS1, SRSF9, TCFL5, ZNF773, COPG2, POLR2C, PHF23, SPHK1, TRAPPC2B, GABARAPL1, GCN1, ARHGEF7, ZNF513,
GDAP1, DDX19A, SAMM50, BCAS4, VPS4A, NCOR2, SENP3, WASF2, BIRC3, USP10, URI1, ZNF529, SLC35B3, MYH10, DDX10, SLC30A9, IL1RAP, UTP20, RBM19, GSE1, DUS2, YOD1, GALE, MIPEP, NUFIP1,
ZNF302, IFT81, TXNDC12, SCRIB, BRAP, IFT56, CEP290, GOT2, DENR, EEF1AKMT1, YAE1, DHODH, MAPKAPK5, DUSP14, PRDX3, PSME3IP1, WDR83, SCP2, GPN3, TMSB4X, MAGI1, EMC8, STRAP, GPALPP1, TGFBR2,
PTPN11, RBM7, ASAP3, DIXDC1, EP400, CZIB, TLCD3A, RNF8, KATNB1, ZNF417, TRAF4, GTF2H3, SPATA33, CDK7, SUCLA2, TANGO6, TERF2, SCO1, DHCR24, FNBP1L, NUCLEOLIN, ZNF223, CTNNBL1, SLC27A5, TCHP,
SAP18, CSNK2A2, C12orf43, SLC25A3, TNFRSF21, BLOC1S5, ENY2, FUBP3, PALB2, ZNF579, EEF1E1, MED18, TRIR, ZNF225, GFOD2, PHB1, TFAP2A, RPS6KA2, METAP2, MAGOH, BRI3BP, POP5, PANK1, PAK1IP1, SPRING1,
WDR12, MON1B, PPT2, EXOSC4, NDUFA10, C12orf60, DYNC2I1, PWP1, MAP2K4, COQ9, NR2F2, BZW2, MRPL37, TMEM201, RPP40, ZKSCAN4, PPT2-EGFL8, ATP2A2, SLC25A30, TNFRSF10B, DIABLO, EIF2B1, MRPL41, RNF130, FOXK1
